Organism: Sus scrofa
Source: Gene Ontology annotations
Aspect: biological process
Evidence codes: IBA biological aspect of ancestor; IEA electronic annotation

Genes annotated directly (5):
- FGD4 (FYVE, RhoGEF and PH domain containing 4): involved in, IBA
- FGD3 (FYVE, RhoGEF and PH domain containing 3): involved in, IBA
- VSTM5 (V-set and transmembrane domain containing 5): involved in, IBA; IEA
- FGD1 (FYVE, RhoGEF and PH domain containing 1): involved in, IBA; IEA
- FGD2 (FYVE, RhoGEF and PH domain containing 2): involved in, IBA

Genes annotated directly: involved in, IEA (5):
- EZR (ezrin)
- PPP1R9B (protein phosphatase 1 regulatory subunit 9B)
- RAB17 (RAB17, member RAS oncogene family)
- S1PR2 (sphingosine-1-phosphate receptor 2)
- SRGAP2 (SLIT-ROBO Rho GTPase activating protein 2)

GO term: filopodium assembly
The assembly of a filopodium, a thin, stiff protrusion extended by the leading edge of a motile cell such as a crawling fibroblast or amoeba, or an axonal growth cone.
Identifier: GO:0046847
Parent terms: is a plasma membrane bounded cell projection assembly
